Gene list: TG(20:4(5Z,8Z,11Z,14Z)/o-18:0/20:4(5Z,8Z,11Z,14Z))
Species: Homo sapiens
Database: Harmonizome dataset HMDB Metabolites of Enzymes
Link: http://www.hmdb.ca/metabolites/HMDB54331
Set type: metabolite
Association: protein-metabolite associations by manual literature curation
Measurement: association by literature curation

Genes (34):
APOA1, APOA4, APOA5, APOB, APOC3, APOE, CD36, CEL, CES1, CETP, CPT1A, CPT1B, CPT2, DGAT1, DGAT2, LIPA, LIPC, LIPE, LIPF, LIPG, LPL, MGLL, MOGAT1, MOGAT2, MOGAT3,
MTTP, P4HB, PLB1, PNLIP, PNLIPRP1, PNLIPRP2, PNPLA3, PNPLA4, SLC27A1
